Organism: Drosophila melanogaster
Source: FlyEnrichr library GO Biological Process 2018
Set type: genes annotated to a Gene Ontology biological process

Genes (25):
CG17287, CG4956, CG18810, Patsas, CG13029, CG8314, CG4483, CG17075, Charon, CG5196, CG1407, CG17196, CG17197, CG5880, Zdhhc8, CG17195, por, CG4676, app, Hip14, Dnz1, CG10344, CG17198, rasp, GABPI

Gene set: protein acylation (GO:0043543)
